Organism: Mus musculus
Source: MSigDB 2026.2.Mm, GO biological process

Members (37):
Ascl1, Atoh1, Dbx1, Dll1, Dmrt3, Dmrta2, Ehmt2, Esrp1, Eya1, Fev, Foxa1, Foxa2, Gli2, Gsx2, Hoxc10, Hoxd10, Isl1, Isl2, Lhx3, Lmo4, Mnx1, Myt1l, Nfia, Nfib, Nfix,
Nkx2-2, Ntrk3, Olig3, Pou3f2, Pou4f1, Prdm12, Sertm2, Shh, Six1, Smad4, Sox1, Tlx3

Set: GOBP_NEURON_FATE_SPECIFICATION
neuron fate specification
Exact source: GO:0048665
